# CSNK1E (casein kinase 1 epsilon)

Organism: Homo sapiens
Source: KEA3, PhosphoNetworks.rawKSI library
Content: substrates found on protein microarrays (PhosphoNetworks)

Substrates (133):
PPIL4, NCBP2, POLL, ASCC3, NSUN3, SMAD4, PRP4K, HNRNPK, TRIP6, AGGF1, URI1, CHGB, SOX10, EIF4H, WWTR1, PMS2P3, CSDC2, KHDRBS2, JAZF1, MATR3, XRCC4, TSC22D3, HCLS1, HNRNPAB, EIF4ENIF1,
SFMBT1, VCX3A, AK2, RPA2, EXOSC7, PHF1, STK16, MAGEB6, ZHX1, THAP6, HIRIP3, ETS1, PRKX, FAM110A, RBM46, CNOT10, ASAP3, EXOSC3, MTA1, RBM17, SRRM3, EIF4B, PLEKHA4, TFAM, PREB,
TRIP10, CBFA2T2, LIG1, DNM2, FOXN3, UBE2A, PPP1R13L, NRIP3, MLX, GSK3A, MBNL3, HSPA2, NMRAL1, MRE11, SSBP3, BFAR, VAMP3, TBC1D10B, RUNX1T1, CTTN, HOXC8, IRF3, GTF2H5, NUP133, SSX2,
NELFA, TERF2IP, R3HDM2, WWP1, POP7, ZNF606, PAXBP1, BCL3, GOLGA5, RSBN1, XPA, NUP107, SRF, MDM4, ABI2, NEUROD1, ZCCHC8, EIF4A3, KRR1, SNAI1, METTL3, EIF2AK2, NRIP2, PSMA6, EVX1,
SKAP1, CSDE1, CDK20, HNRNPH3, PPIE, SSBP4, GEMIN7, TOX4, ETV7, CSRP3, CAVIN3, GPATCH3, RXRG, RABL3, XPO1, NUP35, PRKAR1A, GATA3, DDX39A, PPP2R5C, KLHDC4, RPA1, SOX5, WDR45B, VAMP4,
GPBP1L1, PPP1R8, OLIG3, CSAG2, RBBP8, TSC22D4, PAGE4, MYRF
